Structure: T12 annulus fibrosus
Species: Mus musculus
Database: Alliance of Genome Resources curated wild-type expression
Identifier: EMAPA:19525
Parent terms: is a annulus fibrosus; part of T12 intervertebral disc
Aspect: anatomical structure

Genes expressed here (1):
- Cdh2 (cadherin 2): (TS23, RNA in situ) PMID:21267068
